# optic atrophy 9

Organism: Xenopus tropicalis
Source: Alliance of Genome Resources disease annotations
Evidence codes: IEA electronic annotation

An optic atrophy characterized by early childhood onset of decreased visual acuity and pallor of the optic discs, severely reduced visual acuity, paracentral scotoma, red-green dyschromatopsia, and temporal optic atrophy at the fundus that has material basis in homozygous or compound heterozygous mutation in the ACO2 gene on chromosome 22q13.2.

Associated genes (1):
- aco2 (aconitase 2): implicated via orthology, IEA based on ACO1 (Sce), ACO2 (Hsa)

Identifier: DOID:0111442
Synonyms: OPA9
Parent terms: is a autosomal recessive disease; is a Hereditary Optic Atrophies
